Phenotype: Humerus varus
Species: Homo sapiens
Database: Human Phenotype Ontology gene annotations
Identifier: HP:0003874
Parent terms: is a Abnormal humerus morphology

Genes with this phenotype in their diseases (1):
- ATP7A (ATPase copper transporting alpha): Occipital horn syndrome (ORPHA:198, occasional)
